microRNA set: GUGAGGC
Species: Homo sapiens
Database: miEAA, miRBase Seed family mature

microRNAs (1):
hsa-miR-4316
